# regulation of nuclear-transcribed mRNA catabolic process, nonsense-mediated decay

Organism: Gallus gallus
Source: Gene Ontology annotations
Aspect: biological process
Evidence codes: IEA electronic annotation

Any process that modulates the frequency, rate or extent of nuclear-transcribed mRNA catabolic process, nonsense-mediated decay.

Genes annotated directly (1):
- CASC3 (cancer susceptibility candidate 3): involved in, IEA

Further genes annotated to more specific terms (5):
A1CF DHX34 HNRNPAB NBAS UPF3A

Identifier: GO:2000622
Synonyms: regulation of mRNA breakdown, nonsense-mediated decay; regulation of mRNA catabolic process, nonsense-mediated; regulation of mRNA catabolism, nonsense-mediated; regulation of mRNA degradation, nonsense-mediated decay; regulation of nonsense-mediated mRNA decay; regulation of nuclear mRNA catabolic process, nonsense-mediated decay
Parent terms: is a regulation of mRNA catabolic process
Regulates: regulates nuclear-transcribed mRNA catabolic process, nonsense-mediated decay
Child terms with annotated genes: negative regulation of nuclear-transcribed mRNA catabolic process, nonsense-mediated decay (5)
